Disease: Immunoskeletal Dysplasia with Neurodevelopmental Abnormalities
Species: Rattus norvegicus
Database: Rat Genome Database disease ontology annotations
Identifier: DOID:9001094
Synonyms: EXTL3-related condition; ISDNA
Parent terms: is a bone disease; is a osteochondrodysplasia; is a immune system disease; is a severe combined immunodeficiency; is a Neurodevelopmental Disorders; is a Musculoskeletal Abnormalities
Evidence codes: ISO sequence orthology

Genes annotated directly (1):
- Extl3 (exostosin-like glycosyltransferase 3): ISO from OMIM; ISO from ClinVar PMID:25741868
